# Tryptophan metabolism

Organism: Mus musculus
Source: miEAA, KEGG mature

microRNAs (75):
- mmu-miR-380-3p
- mmu-miR-181a-5p
- mmu-miR-466d-5p
- mmu-miR-105
- mmu-miR-669p-5p
- mmu-miR-466i-3p
- mmu-miR-199a-5p
- mmu-miR-669l-5p
- mmu-miR-1933-3p
- mmu-miR-532-3p
- mmu-miR-677-5p
- mmu-miR-669f-3p
- mmu-miR-297a-5p
- mmu-miR-667-3p
- mmu-miR-124-3p
- mmu-miR-34b-5p
- mmu-miR-127-3p
- mmu-miR-486b-5p
- mmu-miR-291a-3p
- mmu-miR-329-3p
- mmu-miR-668-3p
- mmu-miR-467f
- mmu-miR-149-5p
- mmu-miR-320-3p
- mmu-miR-1927
- mmu-miR-741-3p
- mmu-miR-362-3p
- mmu-miR-295-3p
- mmu-miR-122-5p
- mmu-miR-804
- mmu-miR-5127
- mmu-miR-297c-5p
- mmu-miR-3059-5p
- mmu-miR-204-5p
- mmu-miR-3084-3p
- mmu-miR-331-3p
- mmu-miR-669a-5p
- mmu-miR-466l-5p
- mmu-miR-302d-3p
- mmu-miR-302b-3p
- mmu-miR-692
- mmu-miR-145a-5p
- mmu-miR-466n-5p
- mmu-miR-758-3p
- mmu-miR-328-3p
- mmu-miR-466i-5p
- mmu-miR-362-5p
- mmu-miR-194-5p
- mmu-miR-486a-5p
- mmu-miR-376c-3p
- mmu-miR-466o-3p
- mmu-miR-669c-3p
- mmu-miR-19b-3p
- mmu-miR-466f-3p
- mmu-miR-297b-5p
- mmu-miR-7b-5p
- mmu-miR-294-3p
- mmu-miR-324-3p
- mmu-miR-3086-3p
- mmu-miR-466q
- mmu-let-7b-5p
- mmu-miR-669f-5p
- mmu-miR-211-5p
- mmu-miR-2861
- mmu-miR-466m-3p
- mmu-miR-3091-3p
- mmu-miR-302a-3p
- mmu-miR-574-5p
- mmu-miR-150-5p
- mmu-miR-3473c
- mmu-miR-9-5p
- mmu-miR-301b-3p
- mmu-miR-7a-5p
- mmu-miR-3470a
- mmu-miR-466k
